Organism: Mus musculus
Source: Mouse Genome Informatics, Mammalian Phenotype annotations of single-gene genotypes

Genes whose perturbation gives this phenotype (4):
- Fgfr3 (fibroblast growth factor receptor 3): Fgfr3<tm1.1Aomw>/Fgfr3<tm1.1Aomw> PMID:18818193; Fgfr3<tm1.1Aomw>/Fgfr3<+> PMID:18818193
- Pou4f3 (POU domain, class 4, transcription factor 3): Pou4f3<tm1Rsd>/Pou4f3<tm1Rsd> PMID:10452377
- Nr2f1 (nuclear receptor subfamily 2, group F, member 1): Nr2f1<tm1Mjts>/Nr2f1<tm1Mjts> PMID:16914494
- Tbx1 (T-box 1): Tbx1<nmf219>/Tbx1<nmf219> PMID:31550482

Phenotype: abnormal organ of Corti supporting cell differentiation
atypical production of or inability to produce the highly differentiated epithelial cells with distinctive morphological features that surround the hair cells in the organ of Corti
Identifier: MP:0008304
Parent terms: is a abnormal organ of Corti supporting cell morphology; is a abnormal cell differentiation
Child terms with annotated genes: abnormal pillar cell differentiation (2)
